Compounds and their targets, Probes & Drugs
Organism: Homo sapiens

VUF 5681: HRH3 (cellular pActivity 8.1)
PD241731: HRH3 (cellular pActivity 8.2)
PD242139: HRH3 (cellular pActivity 8.2)
PD241131: HRH3 (cellular pActivity 8.22)
PD241810: HRH3 (cellular pActivity 8.26)
PD241729: HRH3 (cellular pActivity 8.3)
PD089510: HRH3 (cellular pActivity 8.34)
PD089506: HRH3 (cellular pActivity 8.39)
PD241918: HRH3 (cellular pActivity 8.43)
PD242341: HRH3 (cellular pActivity 8.48)
PD089504: HRH3 (cellular pActivity 8.5)
PD178867: HRH3 (cellular pActivity 8.5)
Indol-2,5-dicarbonsaeure-2-aethylester: HRH3 (cellular pActivity 8.5)
PD241922: HRH3 (cellular pActivity 8.52)
PD241458: HRH3 (cellular pActivity 8.6)
PD241700: HRH3 (cellular pActivity 8.86)
PD241798: HRH3 (cellular pActivity 8.89)
PD089502: HRH3 (cellular pActivity 8.93)
PD241380: HRH3 (cellular pActivity 9.0)
Samelisant: HRH3 (inverse agonist, antagonist; biochemical pActivity 8.06; cellular pActivity 8.06; drug target)
GSK189254: HRH3 (inverse agonist, antagonist; biochemical pActivity 9.7; cellular pActivity 9.64; drug target)
compound 3a [PMID: 18606542]: HRH3 (inverse agonist; biochemical pActivity 8.4; cellular pActivity 8.4)
enerisant: HRH3 (inverse agonist; biochemical pActivity 8.78)
GR-175737: HRH3 (partial agonist; biochemical pActivity 8.6)
PD133195: HRH4
PD133329: HRH4
METHIMEPIP: HRH4 (agonist; biochemical pActivity 5.7; cellular pActivity 5.5); HRH3 (agonist; biochemical pActivity 9.0; cellular pActivity 9.25)
N,N-dimethylhistamine: HRH4 (agonist; biochemical pActivity 5.9)
HTMT: HRH4 (agonist; biochemical pActivity 5.9)
PD050828: HRH4 (agonist; biochemical pActivity 6.0; cellular pActivity 5.4); HRH1 (agonist; biochemical pActivity 5.7; cellular pActivity 6.7); HRH3 (biochemical pActivity 5.2)
PD051916: HRH4 (agonist; biochemical pActivity 6.35)
N-ethylhistamine: HRH4 (agonist; biochemical pActivity 6.7)
IMMEPIP: HRH4 (agonist; biochemical pActivity 7.8; cellular pActivity 7.68); HRH3 (agonist; biochemical pActivity 9.25; cellular pActivity 9.46)
TOREFORANT: HRH4 (antagonist; biochemical pActivity 7.08; cellular pActivity 7.96; drug target)
H4R antagonist 1: HRH4 (antagonist; biochemical pActivity 7.57)
Seliforant: HRH4 (antagonist; drug target)
NORKETOTIFEN: HRH4 (biochemical pActivity 5.7); HRH1 (biochemical pActivity 4.96)
BI 99990: HRH4 (biochemical pActivity 5.79); TMEM97 (biochemical pActivity 6.4)
PD180573: HRH4 (biochemical pActivity 6.1; cellular pActivity 5.75); HRH1 (cellular pActivity 6.1)
Beta-Methylhistamine: HRH4 (biochemical pActivity 6.26); HRH3 (cellular pActivity 9.91)
